Organism: Homo sapiens
Source: Enrichr library PheWeb 2019
Set type: genes mapped to variants associated with a trait
Resource: http://pheweb.sph.umich.edu/

Genes (20):
IQCF1, RPP40, HIP1, HACE1, RNASE6, ABHD14A-ACY1, CDYL, MIR3667HG, FBXO33, ACY1, TMEM161B, PPP4R1, GLUD2, PARP3, NAT2, SEMA3E, ISX, CAPN13, PCBP4, RRP9

Gene set: Disorders of calcium/phosphorus metabolism
